Organism: Rattus norvegicus
Source: miEAA, Cellular miRNAome Highly expressed mature

microRNAs (10):
rno-let-7c-5p, rno-let-7f-5p, rno-miR-100-5p, rno-miR-125b-5p, rno-miR-143-3p, rno-miR-181a-5p, rno-miR-21-5p, rno-miR-22-3p, rno-miR-27a-3p, rno-miR-92a-3p

microRNA set: Highly expressed in Smooth muscle cell brachiocephalic artery
